# Slc7a1

Organism: Mus musculus
Source: miEAA, miRTarBase mature

microRNAs (13):
mmu-miR-5101, mmu-miR-466k, mmu-miR-24-3p, mmu-miR-466d-5p, mmu-miR-340-5p, mmu-miR-30e-5p, mmu-miR-149-5p, mmu-miR-26b-5p, mmu-miR-466i-5p, mmu-miR-466l-5p, mmu-miR-26a-5p, mmu-miR-122-5p, mmu-miR-296-5p
